# regulation of telomere maintenance

Organism: Homo sapiens
Source: Harmonizome dataset GO Biological Process Annotations 2023
Set type: biological process
Association: gene-biological process associations from curated gene annotations
Measurement: association by literature curation

Any process that modulates the frequency, rate or extent of a process that affects and monitors the activity of telomeric proteins and the length of telomeric DNA. (Gene Ontology, GO_0032204)

Genes (39):
MYC NSMCE1 ERCC1 SLF2 HDAC8 ACD NBN TERF2IP MRE11 USP7 HNRNPD TERF2 RTEL1 TERF1 UPF1 PML SIRT6 EID3 PPP1R10 TINF2 DHX36 POT1 SMG1 NSMCE2 NSMCE3
YLPM1 ERCC4 SMC6 SLX4 RAD50 GNL3 SMG6 SMG5 SLF1 NSMCE4A SMC5 PIF1 XRCC5 ATRX

Link: http://amigo.geneontology.org/amigo/term/GO_0032204
